mirr (mirror)
Drosophila melanogaster, GTRD 18.06

Method: at least one ChIP-seq meta-cluster of the factor in the promoter, -1000 to +100 bp from the transcription start site

Bound genes (457):
Abca3 Ac13E Ac78C Acbp2 Acsf2 Acsx4 Agpat2 AhcyL2 alpha-Est1 alpha-Est10 alpha-Est4 alpha-Est5 amon AP-1gamma aPKC AsnS AspRS asRNA:CR32224 asRNA:CR43471 asRNA:CR43964 asRNA:CR44069 asRNA:CR44192 asRNA:CR44512 asRNA:CR45192 asRNA:CR45481
asRNA:CR45604 asRNA:CR46005 Atg18a Bace bbg Bcat BG642312 bgm bol bru2 Btk C3G Calx CatB CBP Cbs CenB1A CG10086 CG10300 CG10550 CG10621 CG1090 CG10910 CG11151 CG11158
CG11267 CG11357 CG1142 CG11594 CG12177 CG12520 CG12725 CG12910 CG12935 CG12963 CG13284 CG13492 CG13501 CG13511 CG13516 CG13531 CG13607 CG13829 CG13912 CG13921 CG14053 CG14131 CG14160 CG14441 CG14606
CG14615 CG14629 CG14853 CG15093 CG15117 CG15126 CG15209 CG15255 CG15390 CG1544 CG15484 CG15706 CG15747 CG15784 CG1607 CG16956 CG17036 CG17261 CG17321 CG17544 CG17570 CG1764 CG17746 CG17928 CG17982
CG1835 CG18480 CG18622 CG18744 CG18746 CG18748 CG18765 CG1946 CG2145 CG2641 CG2841 CG30411 CG3106 CG31075 CG31086 CG31174 CG31259 CG31431 CG31454 CG31676 CG31793 CG32053 CG32054 CG32115 CG32243
CG32269 CG32270 CG32407 CG32767 CG3301 CG33120 CG33523 CG34198 CG3603 CG3609 CG3630 CG3698 CG3703 CG3734 CG3819 CG42249 CG42335 CG42493 CG42613 CG42714 CG42741 CG42748 CG42784 CG42788 CG43069
CG43390 CG43693 CG43850 CG43894 CG4467 CG45060 CG45061 CG45092 CG4586 CG46310 CG4829 CG4839 CG5068 CG5084 CG5096 CG5131 CG5151 CG5421 CG5535 CG5541 CG5611 CG5810 CG5823 CG5853 CG6231
CG6295 CG6299 CG6733 CG6763 CG6834 CG6839 CG6933 CG7029 CG7149 CG7255 CG7378 CG7381 CG7458 CG7460 CG7542 CG7694 CG7768 CG7912 CG7966 CG7992 CG8034 CG8051 CG8112 CG8661 CG8665
CG8773 CG8907 CG8997 CG9098 CG9119 CG9205 CG9416 CG9471 CG9498 CG9512 CG9981 CG9992 chb chk chn chrb Cln3 Cln7 CNT2 coro cpo Cpr ct cu Cyp28a5
Cyp317a1 Cyp4d1 Cyp9b1 Cyp9b2 Cyt-b5-r D2hgdh Ddr disco-r Dll DNaseII dnc Drip dx Dys E(spl)m3-HLH ebd2 ec Eglp2 eIF2Bbeta Eo Epac ERR exex Fa2h Fatp3
FBgn0028336 FBgn0030737 FBgn0033075 fbp fkh Flo2 fray fru Fst FucTC Gagr Galk Galphaf Galphao Gbs-76A Gclc GCS2beta GIIIspla2 Gpo1 Gr32a Gr64a GramD1B grn GstD1 GstD8
GstT4 Gycbeta100B ham HEATR2 HHEX Hk Hmg-2 Hnf4 Hr51 Hs3st-B Hsc70-3 Idgf5 Idh Idua ine IntS6 IP3K2 Irk1 Jheh1 Jheh3 Jon25Bii Jon65Aiv Jon74E jp Kank
KrT95D l(1)G0196 l(1)G0320 l(2)k09913 l(3)neo38 LanB1 lbm Lfg Lip1 Lip4 lncRNA:CR31044 lncRNA:CR42657 lncRNA:CR42794 lncRNA:CR43126 lncRNA:CR43263 lncRNA:CR43287 lncRNA:CR43314 lncRNA:CR43493 lncRNA:CR44082 lncRNA:CR44133 lncRNA:CR44145 lncRNA:CR44148 lncRNA:CR44619 lncRNA:CR44741 lncRNA:CR44755
lncRNA:CR44814 lncRNA:CR45280 lncRNA:CR45286 lncRNA:CR45748 lncRNA:CR45809 lncRNA:CR45949 M7BP Mad mars Mayo Mco1 Mct1 Mdr49 MED27 mesh MFS1 MFS10 Mgstl MICAL-like mir-2493 mir-287 mir-314 mir-9373 Mkp3 mlt
Mmp2 Mnr moody Mpc1 Mrtf Mtl MTPAP Muc55B Muc68D MYPT-75D Nadk1a ND-ASHI Ndae1 nebu nej Nemp Nhe3 NimC1 Oatp33Eb Obp99b org-1 p38a P5cr-2 P5CS PAN3
Pdss2 PGRP-LA ph-p pic pigs pip pita Pk34A prage Ptpmeg2 pug px PXo r Rab14 Rdh1 Reph Rgk2 RhoGAP18B RhoGEF3 ringer RpL12 RpL23 RpL7A Rpn8
RpS14b RpS15Aa RpS28b Rtel1 scrib Setd3 shd Shrm Sidpn SK Sk1 skd SLO2 sls sm SNF4Agamma snoRNA:Psi28S-3342 snRNA:U4:38AB Sodh1 Spc25 Spn43Ab srp Strica Su(dx) Svil
sw Ten-a tilB Tina-1 Tob Toll-7 Tollo topi tou Traf-like Traf6 TRAM trio tRNA:Ala-AGC-2-6 tRNA:Ala-AGC-2-7 tRNA:Phe-GAA-1-3 tRNA:Pro-TGG-1-4 Tsf3 Tsp2A Tsp42Eg tzn Ubr3 Ugalt Ugt302C1 Ugt303B3
Ugt35A1 Ugt37D1 Usp10 Vrp1 wg Whamy yuri
